Gene set: NCI-H28
Species: Homo sapiens
Database: Harmonizome dataset Klijn et al., Nat. Biotechnol., 2015 Cell Line Gene CNV Profiles
Description: disease: mesothelioma (pleura primary) (Cell Line Ontology, CLO_0008079)
Set type: cell line
Association: gene-cell line associations by copy number variation of gene across cell lines
Measurement: copy number variation by microarray

High copy number (55):
EPHA3, FRG2C, LOC285299, LOC100506944, FLJ20518, DUX3, DUX5, LINC00960, ROBO1, MIR4273, ZNF717, ROBO2, MIR3923, CNTN3, EBLN2, PPP4R2, MIR1324, TAFA1, GXYLT2, SUCLG2, KBTBD8, GBE1, PDZRN3, LRIG1, LINC02027,
SLC25A26, SHQ1, LOC100508226, MAGI1, MAGI1-AS1, MAGI1-IT1, RYBP, MIR5688, CADM2, GPR27, PROK2, EIF4E3, FOXP1, LINC00877, MIR3136, TMF1, MIR4272, FOXP1-IT1, FAM86DP, MIR1284, UBA3, LINC00971, TAFA4, LINC00870, EOGT,
LMOD3, FRMD4B, ARL6IP5, MITF, CADM2-AS2

Low copy number (1461):
UBR4, CTNNB1, PKD1L2, INPP4B, IBSP, MEPE, DMP1, PAPSS1, SMARCA5-AS1, USP38, GAB1, DSPP, SGMS2, MIR3139, CFI, RRH, LRIT3, ELMOD2, PLA2G12A, MCUB, GAR1, HSD17B13, NOAZFP, ART3, UCP1,
HSD17B11, MGAT4D, GPR137C, SDAD1, RNF150, THAP6, CXCL9, CXCL10, SETP20, CXCL11, LOC100506253, SLC10A7, SCOC, GC, SMR3B, SLC4A4, SNHG8, SNORA24, PRSS12, NDST3, CYP2U1, RCHY1, TTC29, TBCK, MYOZ2,
CASP6, MTHFD2L, C4orf54, EPGN, CLGN, OSTC, CABS1, DKK2, LINC00499, ADAMTS3, MIR297, ANXA3, MIR548Y, LINC00648, LRFN5, ETNPPL, DCHS2, FGA, FGG, RBM46, LSM6, LOC345051, HSP90AB3P, ARSJ, ELOVL6,
HHIP-AS1, GYPA, HHIP, NDNF, TNIP3, COL25A1, RASGEF1B, MIR5705, UGT8, MIR577, MIR1243, MDGA2, SMARCA5, TBC1D9, RPL10L, TMEM154, LOC550113, TMPRSS11F, SYT14P1, FABP2, ARLN, LINC01061, LOC100507306, LOC645513, RPS3A,
LRAT, AIMP1, PAQR3, SMR3A, MIR4453, CAMK2D, PLRG1, FGB, DDX12P, LOC728715, MAP9, BMP2K, PRDM5, LOC642846, MIR548G, LINC01094, MRPL1, SEC24B-AS1, LOC100507209, NPY2R, TIGD2, NDST4, FTLP10, COX18, NPFFR2,
RNASE7, MIR5096, UGT2B11, TMPRSS11GP, OVOS1P, SNORD73A, LOC285423, LINC00871, COLEC12, PCDH18, BMP3, GIMD1, CISD2, SLC9B1, ANAPC10, OTUD4, GLRB, PRKG2, ABCE1, QRFPR, DAPP1, YTHDC1, ALB, LOC100653225, AFP,
LOC728040, AFM, ADH1B, ADH1A, ADH1C, ADH6, USP53, LOC100507053, PCNAP1, WDFY3-AS2, ADH7, KLRB1, DDIT4L, PDE5A, C4orf17, LINC01091, UGT2A3, UGT2B15, TMEM184C, TMPRSS11BNL, SCLT1, SLC9B2, ATOH1, SLC7A11-AS1, LINC00616,
SEC24B, LOC100505784, TECRL, TMPRSS11B, CETN1, CLUL1, BDH2, C4orf33, EDNRA, CFAP299, GNRHR, ADH4, EIF4E, MYOM1, CENPE, LOC441035, GUCY1A1, TET2, ADH5, MAB21L2, PDGFC, LRBA, GRIA2, LINC01148, INTS12,
TPPP2, RNASE13, TACR3, UGT2B10, ADGRL3, MAD2L1, TYMS, TYMSOS, ADCYAP1, PPA2, SULT1E1, YES1, CNOT6L, ENOSF1, PDHA2, SULT1B1, MIR1269A, MIR576, DNAJB14, H2AZ1, LOC256880, LAMTOR3, ANKRD17, MIR4453HG, MYH7,
MIR208B, MYH6, TMEM144, TGIF1, MIR208A, MYL12B, GUCY1B1, ARHGEF38, LOC100505592, SCOC-AS1, PPP3CA-DT, MIR1255A, LINC01216, TDO2, ASIC5, EPHA5, LOC100128908, PDLIM5, NR3C2, LOC646890, NUP54, GRID2, MTTP, MRPS18C, PPP3CA,
UGT2B7, MIR4307, SLC7A11, ODAM, CMTM5, CSN2, LOC401134, HTN3, STATH, CSN1S1, ANKRD50, GASK1B, MIR3684, METAP1, JADE1, EMCN, CBX3P2, USP14, EMILIN2, INTU, CDS1, WDFY3, L3MBTL4, UGT2B4, MIR2054,
ANK2, MMRN1, ARHGEF38-IT1, LINC01088, RNU6-34P, SNCA-AS1, SNCA, LTBP2, UGT2A1, UGT2A2, MYL12A, ABHD18, CEBPE, NDRG2, SAMD4A, FAM13A, TRMT10A, LPIN2, LOC727896, MIR3976HG, PTPN13, RHD, LOC728755, CSN3, FDCSP,
IL2, THOC1, SMARCAD1, EPB41L3, PRMT9, BANK1, OSGEP, THAP9, APEX1, THAP9-AS1, TMEM200C, MFSD8, MAP3K9, HTN1, RAP1GDS1, CSN1S2AP, STPG2, AKAIN1, ADCY4, MAPK10, FAT4, DPF3, EPHA5-AS1, MIR548AG1, MIR3688-1,
MIR3688-2, LOC340017, C14orf119, MIR4454, NAF1, FBXW7, HSPA4L, SLC25A31, PLK4, LTB4R2, CIDEB, TMPRSS11A, RIPK3, BLTP1, LTB4R, ZBTB14, BMPR1B, MIR3140, IL25, JDP2, MIR4709, NPC2, ISCA2, SERPINA12, SYNDIG1L,
TRAM1L1, KLHL2, NDC80, PAX7, METTL4, MIR578, GK3, TTC9, ADAD1, MMP14, TRIM61, FAM218A, TRIM60, APELA, PADI1, MIR4452, LINC00645, RNASE8, SPTB, TMEM51-AS1, ABRAXAS1, NOP9, PLEKHG3, ARHGEF19, LOC100506411,
VSX2, MNAT1, SERPINA3, DHRS1, CCDC88C, SDC3, ACIN1, SPTLC2, RBM23, SMIM31, RASSF6, MSMO1, UBA6, LOC100506499, FOS, LINC01220, SMCHD1, SLC24A4, LINC00667, LINC00526, MIR4317, PIP4P1, LINC01599, PSG10P, EPHA2,
LOC100289650, CSN1S2BP, TMEM192, LINC01588, AQP7, IFT43, FUT8, UBE2D3, LOC100653247, FAM225A, NFATC4, RNF183, LINC01141, MARCHF1, EPHB2, ZFP37, SLC31A2, ZDHHC22, LINC00613, CXXC4, PRPF4, TMEM51, ANP32CP, KIF17, KAZN,
VWA5B1, DISP3, DLGAP1, NOVA1, TSPAN5, AREL1, SERPINA9, BATF, PCDH10, REM2, LRP10, LRRC74A, TMEM63C, VRTN, ABCD4, CBR4, DHRS3, MIR3976, PRIMA1, FAM181A-AS1, IRF2BPL, MRPL52, ANXA10, OTUB2, PRMT5-AS1,
PRMT5, ARHGAP24, CDH24, NYNRIN, THTPA, AP1G2, PINK1, DDOST, FAM225B, DDX60, CDC26, ADCK1, ERO1A, MIR1973, IGSF21, TAS1R2, LINC00470, TGFB3, ARHGEF40, MIR4506, ASB2, ULK4, CDA, FLVCR2, CCDC197,
ZFHX2, FLJ43763, TAFA2, PSMB11, AADACL3, POMT2, MIR1260A, NGB, ACTN1, TEP1, FAM181A, DRAXIN, DLGAP1-AS5, CASZ1, MATN1, MATN1-AS1, MAD2L2, KLHL33, RABGGTA, MIR4420, HELQ, SMAD1, ARHGEF10L, SMOC1, ZFP36L1,
PSG2, IFFO2, PSMB5, ALDH4A1, JPH4, REST, KIAA2013, MIR4253, FRG2, DLK1, RAP1GAP, ALPL, FSTL5, MIR4684, ESRRB, HSP90AA6P, PRR27, DUSP22, AHDC1, PRKCH, GPR68, CCSER1, PADI4, PTPRU, MIDEAS,
TGM1, RNF31, SERPINA4, MIR1290, FHAD1, ANGEL1, FKBP15, LOC441025, LAPTM5, HAND2-AS1, PADI6, LOC100506476, DCAF4, AFG2A, FBXO6, FBXO2, AQP3, ACTL8, PABPC4L, SPINK4, TLL1, DDX60L, FBXO44, BAG1, SERPINA5,
RPS6KL1, PADI2, IPO4, RIN3, LOC400743, CIPC, MIR4505, GALNT16, SLC7A7, PLOD1, C1QB, SEC31A, MFN2, NEDD8, NEDD8-MDP1, IRF9, CHMP5, CHMP4A, TM9SF1, TSSK4, MDP1, ITPK1-AS1, PSME2, GMPR2, TINF2,
FGR, OR4C16, CPE, SPOCK3, LOC100506107, C1QC, ITPK1, REC8, SLC7A8, FREM3, FBLN5, LOC100506446, EMC9, FAM131C, SPP1, DLST, MIR4695, CLMN, ARHGAP10, C1QA, HSPG2, OR4C15, ZFYVE1, C14orf132, PLA2G2C,
UBXN10, GALNTL6, MECR, TUNAR, ABHD4, PROX2, CCDC177, MIR770, CAMK2N1, LINC00640, TTC7B, PLEKHD1, PLEKHH1, SLC8A3, PNMA1, FITM1, PSME1, SYNE3, RAD51B, PIGH, VASH1, BDKRB2, KCNK10, PADI3, MEG3,
PNP, WNT4, BDKRB1, DAD1, LINC00523, MUL1, DCAF11, NFX1, LOC100506999, NBPF1, LOC440570, MST1P2, RNU1-3, FAM231A, CROCCP2, FAM231B, SERPINA13P, TMCO4, TMEM229B, DUX4L7, DUX4L6, DUX4L5, DUX4L4, DUX4L3, DUX4L2,
DUX4L8, DUX4L1, FAM43B, NID2, LOC100506122, BCL11B, SUSD6, LINC00642, PLA2G2D, RNU5E-1, SLC31A1, TMEM253, PLA2G2F, AADACL4, NOL6, RTRAF, MYOM3, HTR6, PGF, MST1L, FAM231C, RNU1-4, CAPZB, EFHD2, NBL1,
MIR2392, PCK2, CPNE6, NRL, VIPAS39, TCL6, SCRG1, GPATCH2L, OPRPN, GSTZ1, OR2T10, STPG1, LOC644083, TMED8, NOXRED1, SAMD15, LOC100506498, NPPA, NPPA-AS1, NPPB, MAML3, GNG2, RCC2, NPY1R, TNFRSF8,
MICOS10-NBL1, CBLN3, HPGD, HMGB2, RGS6, MIR548T, MIR5694, MIR4276, ESPNP, ZNF219, EFS, ERG28, ACOT4, ACOT2, ACOT1, CLCN6, TMED10, CYP46A1, OR2T11, LDLRAD2, LINC03033, SERPINA2, TTLL5, CARMIL3, PLEK2,
NFKBIA, FCF1, TRIM9, CFAP107, GPM6A, MIR4632, DGLUCY, AHSA1, MIR4418, ID3, PSG1, CCDC85C, HEATR4, NEK9, PTGR2, MIR337, MIR136, MIR665, MIR493, MIR433, MIR432, MIR431, RTL1, MIR127, FRMD6-AS2,
GSTCD, MIR4425, B4GALT1, GRHL3, RDH12, LOC100506290, LOC100288160, SNORD112, HAUS4, OXA1L, PRAMEF12, SAP30, YLPM1, RNU1-1, SPATA4, GLRA3, ASAP3, OR10G3, MIR342, MIR151B, TNFRSF1B, MEG8, MIR4707, C14orf93, HHIPL1,
FOXC1, CPLANE2, VCPKMT, SERPINA1, OPRD1, TCEA3, CELA3B, TMPRSS11E, CD52, CRYBG2, UBXN11, LOC284632, ADAM29, MIR3972, ACOT6, CEP44, IFNLR1, ISM2, SH3BGRL3, KHNYN, FBXO8, CDC50B, ZNF683, DIO3OS, ZC2HC1C,
CATSPER4, CNKSR1, RNASE2, CHGA, FBXO34, MIR1247, DIO3, SS18, ARG2, VTI1B, RDH11, DHRS2, ZNF593, CLCNKB, SLC22A17, EPHA8, CTRC, DEGS2, LOC100505685, GLRX5, LOC100289511, SCARNA13, SRSF5, SNHG10, ATG14,
SPCS3, ZFYVE26, E2F2, AJUBA, SLC10A1, CHURC1, EVL, NRXN3, NIPAL3, LOC100506358, IL22RA1, WDR17, DDX24, LINC00520, MICOS10, ALKBH1, LOC100506801, ANKRD30B, RPL34, IRF4, RPL13AP3, DHRS4L1, CIROZ, LIN52, ASB5,
LOC100507513, DCAF5, SETD3, ZNF410, SNORA11B, PARM1, PLA2G5, AGA, LOC100506700, LOC100133207, SPSB1, YY1, LDLRAP1, PSG11, SLC39A2, PSG6, RIOX1, MAN1C1, EXD2, ACYP1, ZDHHC18, COQ6, FAM161B, H6PD, NEIL3,
MIIP, FAM110D, ZBTB17, MDS2, ABHD12B, FHDC1, GPX2, RAB15, BCL2L2, PPP1R3E, PABPN1, BCL2L2-PABPN1, NUMB, HOMEZ, METTL17, CEP85, DYNC1H1, FCN3, CD164L2, GPR3, MAP3K6, MIR3675, LOC727721, TCL1B, IFI6,
CGRRF1, MYLK4, ENTPD5, PYGL, RNU1-2, ZBTB40, UNC5C, ROCK1P1, CCNK, HSPB7, CLCNKA, NGDN, LOC283588, CTSO, CALM1, SFN, GPN2, MIR4507, TMPRSS11D, CHURC1-FNTB, LINC01600, GPATCH3, WASF2, EIF2B2, PSG7,
LRRC38, SUPT16H, SLIRP-OT1, LRP2BP, LINC00596, PEX14, SPATA21, ECE1, CDKN3, NRDE2, PAPLN, NBPF3, RUNX3, EMC1, MLH3, GMFB, SLC25A29, SALL2, CNIH1, WARS1, SERPINA6, BBOF1, SDR39U1, SYTL1, RPGRIP1,
SPMIP2, SNORD8, SNORD9, DHRS4-AS1, EPB41, CELA3A, PTGDR, IFI27L2, SRARP, CELA2A, IFI27, SNORA59A, SLC25A47, LOC100507205, DLGAP5, MRTO4, DDI2, DNAL1, SLIRP, PSEN1, RCAN3AS, LGMN, NECAP2, MIR345, SETD7,
UBIAD1, CROCC, SERPINA11, SNW1, IFI27L1, TNFAIP2, HSP90AA1, SH3D19, AGTRAP, PRKCZ, GCH1, PALLD, PAFAH2, LOC100130815, SPEN, PARP2, TMEM131L, METTL3, RBM25, LINC00605, WRNIP1, OR9G1, OR9G9, CROCCP3, DHRS4,
OR5AR1, GZMB, OR5M1, SZRD1, OR5AP2, FRMD6-AS1, FBXO42, CTNNBIP1, OR4C6, OTUD3, LRRC4C, GZMH, FOXF2, TOX4, PPP1R36, PSMC1, NR0B2, SERPINA10, FRMD6, CELA2B, OR5AU1, PLA2G2E, TMEM200B, RNASE2CP, SLC30A2,
TRIM63, EXTL1, RNF186, RNASE3, HMGN2, CHD8, CA6, CASP9, EML1, ADAM20, LINC00339, TBPL2, MYT1, HISLA, MIR1976, WDR25, LINC01242, NUDC, SELENON, ALDH6A1, PIGV, RNASE1, BMP4, RN7SL2, SRSF4,
VPS13D, ARF6, MIR34A, NEMF, CDKL1, KCNK13, GHRHR, CMA1, CLSTN1, GPHB5, CTSG, RHOJ, MIR5580, SMPDL3B, PMEPA1, WDR20, NKAIN1, ERH, NIN, LOC100128075, PRAMEF22, RNASE4, MGST2, ANG, DHRS4L2,
DHDDS, RAB2B, MIR4308, UFSP2, ANKRD37, PLA2G2A, CABLES1, FOXQ1, ADAM20P1, SLC39A9, AGMAT, FOXN3, ADAM21, XKR8, TECPR2, TMX1, MED6, MAPK1IP1L, PRAMEF6, SLC2A7, RCAN3, STAP1, SNORD103A, MAX, CIMIP1,
OR5M8, KLHDC2, CFAP96, OR8J1, OR8U9, OR8U8, OR8U1, OR8U3, OR5M9, OR5M3, OR5M11, MIR4504, FNTB, SNORD56B, OR5M10, ZNF436-AS1, MIR4532, L2HGDH, OR5I1, OR5W2, PUM1, FERMT2, PLEKHM2, MIR4706, GPR157,
PCK1, DNAJC16, OR8H1, OR8K3, SPO11, CAMTA1, OR8K5, OR8K1, OR8J3, OR8H3, OR8I2, OR8H2, RAE1, LGALS3, OR5T1, OR5T3, OR5T2, MIR3194, TDP1, SERPINB1, MIR4325, MTRNR2L3, LOC100291105, SIPA1L1, MYC,
SOCS4, MIR4708, TRIM51, LOC100507561, OR5D16, SEL1L, TMEM222, STON2, LOC646471, TCL1A, TSHR, BEGAIN, RN7SL1, RPS29, POLE2, RNASE10, LRR1, SYNJ2BP, PRAMEF7, PRAMEF10, SYNJ2BP-COX16, DMAC2L, ARMH4, BMP7, DNAAF2,
MGAT2, RPL36AL, DDHD1, SYT16, NFATC2, PIK3CD, PTGER2, NPBWR2, MIR4309, PELI2, OR10G2, LOC285768, TRAPPC11, MIR495, MIR543, KLHDC1, RNF212B, THEMIS2, HMGCL, MTFR1L, GALE, LYPLA2, PITHD1, CINP, EDDM3A,
PRAMEF1, C4orf51, MIR379, MIR1193, MIR1197, MIR494, MIR411, MIR380, MIR323A, MIR758, MIR299, MIR329-2, MIR329-1, LOC145474, OR5D13, RPS6KA1, GMDS-DT, HSP90AA4P, GCNT7, RTF2, PRDM8, ANKRD9, CASS4, CSTF1, OR10AG1,
OR5AS1, OR5F1, OR7E5P, OR5J2, TFAP2C, OR5D14, LOC100506321, PRAMEF4, MOK, AURKA, FAM209B, FAM209A, LOC100130156, ANKRD60, ELK2AP, GATB, OR5L1, FRAS1, LOC100129476, RPL11, OR5D18, OR5L2, CDC42, AKR7A2, SLC66A1,
SPTSSA, DICER1-AS1, MIR1185-2, COX16, AKR7L, CTCFL, SLCO4A1-AS1, SLCO4A1, AEBP1, MIR4649, GCK, RAB31, MIR376A2, MIR376A1, MIR376C, MIR376B, MIR544A, MIR889, MIR539, MIR300, MIR381, MIR655, MIR654, MIR1185-1, MIR487B,
BPIFB6, LOC100509553, BPIFB3, MYL7, POLD2, TEX46, LIN28A, KTN1, MIR487A, TXNDC16, FLJ32154, BPIFB2, BPIFB4, GOLGA5, TRIM2, SLC2A5, OR6S1, DBNL, SLC35F4, RTN1, POLM, PGAM2, RPA2, CYP4V2, KLKB1,
RBM38, USP48, FLJ38576, ZNF839, LOC79160, WDHD1, EXOC3L4, SNORD103B, LOC100506730, SMU1, GPRIN3, LSM14B, PSMA7, AKR7A3, EAPP, ASXL3, APCDD1L-DT, MIR485, MIR134, MIR668, MIR382, MIR323B, PSMA6, SOS2, TAF4,
MIR154, MIR496, AQP1, MIR4710, OPRL1, MIMS2, KTN1-AS1, DSC2, FOXN3-AS1, MIR409, MIR410, MIR369, MIR541, MIR412, MIR377, MIA2, LKAAEAR1, ZFP42, MIR656, EDDM3B, LOC645010, SNRNP40, LOC339975, GALNT7, PPP2R5C,
EFCAB11, PVT1, KCNH5, LOC100128310, CDC42BPB, OTX2, LINC01098, PNN, TMEM50A, LOC100506272, SPINK2, RNASE12, CYP24A1, ELOA-AS1, ADAM21P1, LOC100506504, ELOA, YKT6, RNASE11, MC3R, GPR135, GTF2A1, SNORA79, MIR296, MIR298,
HOXA6, SNORD103C, GNAS-AS1, NPAS3, KCNA4, LOC644669, PFDN4, LOC100506022, HOXA7, HOXA-AS3, PTCSC3, RWDD4, DNAJA1, PCNX1, SIX1, L3HYPDH, NOL4, UNC79, SS18L1, MAP4K5, SCD5, TRAPPC6B, GSC, KDF1, PIK3CD-AS1,
MIR370, PAQR7, AUNIP, RNU1-27P, VEGFC, STXBP6, LINC00641, PRAMEF5, MIR3917, STMN1, EIF2S1, HOXA11, HOXA10, MIR196B, HOXA10-AS, HOXA10-HOXA9, ZFYVE21, XRCC3, KLC1, MIR1257, ZBP1, TRIML1, RNASE6, COA8, LINC01060,
LOC400736, PRAMEF16, LOC391003, PRAMEF8, PRAMEF9, NCMAP, BAG5, TRIML2, ZNF827, GMDS, LOC100506985, ESR2, LOC100288846, DFFA, ARHGAP5-AS1, ARHGAP5, SORBS2, MEG9, SUN5, PAX9, MTOR, MIR575, PP13004, CDH4, EXOSC10,
DAAM1, NTSR1, ZNF436, MTHFR, INF2, HPF1, RNASE9, MIR5586, SERTAD4BP, MGC45800, CCDC175
